Organism: Homo sapiens
Source: Enrichr library Rare Diseases AutoRIF ARCHS4 Predictions
Set type: genes associated with a disease
Resource: https://amp.pharm.mssm.edu/geneshot/

Genes (200):
NAV2, NCOA1, TNS1, PTPRG, PPP2R3A, ARHGAP35, LIFR, STEAP2, PATJ, FAM241A, MACF1, NEK9, CD47, PIAS2, MED13, INTU, RERE, SNX13, RP11-124L9.2, FRY, AFF4, ZNF462, ZFYVE16, ANK3, ZYG11B,
SESTD1, ZNF532, AFDN, SPAG9, ARHGEF12, WNK1, KIF13A, TACC2, PTPRM, PCM1, SPIN1, RPAP2, FHL1, DOCK7, CTNND1, PRUNE2, SNTB2, CNTNAP3, UBN2, PPP1R12B, USP54, MGA, CLIP1, PALLD, KATNAL1,
CLASP1, ALMS1, PTPN21, CDH2, INPP5F, KIAA1328, ZNF704, MTCL2, PYGO1, TMEM245, PCNX1, ITGA7, CHD7, RAPH1, SDK1, FOXO3, ADGRL2, RNF152, AMOTL1, HIPK3, ARFGEF1, MIB1, QKI, DDX17, SVIL,
POU2F1, SPRED1, DNAJC10, CRYBG3, MME, NCKAP1, SASH1, TMEM47, USF3, OGA, RAB12, MRAS, ERC1, ADAMTS7, IL17RD, ZBTB37, MPDZ, CDK19, HNRNPA1P54, KDM3B, DCHS1, DOCK1, TTN, YAP1, BOC,
RGS12, KCTD12, CPLANE1, HOOK3, NEO1, MRTFB, SMAD2, PDLIM5, PIK3C2A, DENND4C, TJP1, SLIT2, KIF1B, LPP, MED13L, LRIG2, TNRC6B, SBF2, ZNF280D, NFAT5, NFIX, KIAA1671, CNTNAP3B, PGM5, AC006509.7,
BMPR2, AGO3, STARD9, SCARB2, LAMA2, SOS2, PTPRS, TEAD1, DLG5, AC013461.1, FZD3, DBT, RABGAP1, TMEM65, VPS13A, RBSN, AIDA, TNKS, PRKAA2, ITSN1, ZBTB20, ARHGAP28, SIK2, XPO4, REV3L,
TAOK1, RANBP2, KANK2, ZNF445, GNB4, SORBS1, CDKL5, UTRN, VCAN, BLTP1, ZBTB47, NSD1, PDE4DIP, RPS6KA5, CTNNB1, YLPM1, APBB2, USP25, ZMYM2, USP13, NAALADL2, CHRDL1, VPS13B, VPS13D, AOPEP,
ATP2B4, CDC42BPB, HIP1, FAT4, POGZ, MBTD1, SHROOM3, WTIP, KAT6A, NF1, SPG11, UBR3, WDFY3, MYH10, POLI, ACACB, FGD4, EXOC6B, SMG1, PTAR1, FLRT2, ARIH1, SECISBP2L, PTK2, SYNE2

Set: Aldred syndrome
